Organism: Homo sapiens
Source: miEAA, GO Annotations indirect mature

microRNAs (106):
- hsa-miR-196a-5p
- hsa-miR-2276-5p
- hsa-miR-7151-3p
- hsa-miR-7856-5p
- hsa-miR-6875-3p
- hsa-miR-3670
- hsa-miR-1827
- hsa-miR-4302
- hsa-miR-6744-3p
- hsa-miR-192-5p
- hsa-miR-218-5p
- hsa-miR-27a-3p
- hsa-let-7d-5p
- hsa-miR-6086
- hsa-miR-6759-3p
- hsa-miR-6739-3p
- hsa-miR-580-3p
- hsa-miR-6077
- hsa-miR-1304-5p
- hsa-miR-487a-3p
- hsa-miR-511-5p
- hsa-miR-455-3p
- hsa-miR-139-5p
- hsa-miR-7844-5p
- hsa-miR-29b-3p
- hsa-miR-30b-5p
- hsa-miR-6830-3p
- hsa-miR-4307
- hsa-miR-154-3p
- hsa-miR-1-3p
- hsa-miR-22-5p
- hsa-miR-6499-3p
- hsa-miR-539-3p
- hsa-miR-1252-3p
- hsa-miR-6878-3p
- hsa-miR-6516-5p
- hsa-miR-651-3p
- hsa-miR-194-5p
- hsa-miR-4310
- hsa-miR-4477b
- hsa-miR-1185-1-3p
- hsa-miR-4677-5p
- hsa-miR-4257
- hsa-miR-6770-5p
- hsa-miR-215-5p
- hsa-miR-6511a-5p
- hsa-miR-374a-3p
- hsa-miR-548an
- hsa-miR-6888-5p
- hsa-miR-4513
- hsa-let-7b-5p
- hsa-miR-4266
- hsa-miR-3975
- hsa-miR-7156-5p
- hsa-miR-6857-3p
- hsa-miR-7157-5p
- hsa-miR-650
- hsa-miR-548v
- hsa-miR-2467-3p
- hsa-miR-507
- hsa-miR-4757-5p
- hsa-miR-1301-3p
- hsa-miR-4719
- hsa-miR-1910-3p
- hsa-miR-3663-3p
- hsa-miR-5187-3p
- hsa-miR-642a-5p
- hsa-miR-590-3p
- hsa-miR-186-5p
- hsa-miR-3910
- hsa-miR-92a-3p
- hsa-miR-557
- hsa-miR-29c-3p
- hsa-miR-136-3p
- hsa-miR-3136-5p
- hsa-miR-29a-3p
- hsa-miR-335-5p
- hsa-miR-425-5p
- hsa-miR-4273
- hsa-miR-377-5p
- hsa-miR-151a-3p
- hsa-miR-6855-3p
- hsa-miR-1185-2-3p
- hsa-miR-188-3p
- hsa-miR-30c-5p
- hsa-miR-6892-3p
- hsa-miR-1247-3p
- hsa-miR-98-5p
- hsa-miR-4700-3p
- hsa-miR-4439
- hsa-miR-27b-3p
- hsa-miR-203a-3p
- hsa-miR-4312
- hsa-miR-30a-5p
- hsa-miR-1253
- hsa-miR-100-5p
- hsa-miR-212-5p
- hsa-miR-556-5p
- hsa-miR-4537
- hsa-miR-3612
- hsa-miR-30d-5p
- hsa-miR-2116-5p
- hsa-miR-155-5p
- hsa-miR-1296-5p
- hsa-miR-30e-5p
- hsa-miR-195-5p

microRNA set: cullin-RING ubiquitin ligase complex (GO:0031461)
